Organism: Mus musculus
Source: MSigDB 2026.2.Mm, GO biological process

Members (6):
Blm, Terf2, Rad50, Mlh1, Zscan4c, Ankle1

Gene set: GOBP_REGULATION_OF_MITOTIC_RECOMBINATION
regulation of mitotic recombination
Exact source: GO:0000019
